BIOCARTA_ERK_PATHWAY
Rattus norvegicus, MSigDB C2, Enrichment Map gene sets

Note: members projected from human orthologs

Genes (24):
- Raf1 (Raf-1 proto-oncogene, serine/threonine kinase)
- Mknk1 (MAPK interacting serine/threonine kinase 1)
- Map2k2 (mitogen activated protein kinase kinase 2)
- Rps6ka1 (ribosomal protein S6 kinase A1)
- Myc (MYC proto-oncogene, bHLH transcription factor)
- Ptprr (protein tyrosine phosphatase, receptor type, R)
- Pdgfra (platelet derived growth factor receptor alpha)
- Ngfr (nerve growth factor receptor)
- Mapk3 (mitogen activated protein kinase 3)
- Ngf (nerve growth factor)
- Stat3 (signal transducer and activator of transcription 3)
- Elk1 (ETS transcription factor ELK1)
- Shc1 (SHC adaptor protein 1)
- Mknk2 (MAPK interacting serine/threonine kinase 2)
- Hras (HRas proto-oncogene, GTPase)
- Itgb1 (integrin subunit beta 1)
- Ppp2ca (protein phosphatase 2 catalytic subunit alpha)
- Map2k1 (mitogen activated protein kinase kinase 1)
- Sos1 (SOS Ras/Rac guanine nucleotide exchange factor 1)
- Rps6ka5 (ribosomal protein S6 kinase A5)
- Mapk1 (mitogen activated protein kinase 1)
- Egfr (epidermal growth factor receptor)
- Grb2 (growth factor receptor bound protein 2)
- Igf1r (insulin-like growth factor 1 receptor)
